ABC-type transporter activity
Saccharomyces cerevisiae S288C, Gene Ontology annotations

Primary active transporter characterized by two nucleotide-binding domains and two transmembrane domains. Uses the energy generated from ATP hydrolysis to drive the transport of a substance across a membrane.

Identifier: GO:0140359
Synonyms: ABC transporter; ABC-type efflux permease activity; ABC-type efflux porter activity; ABC-type transmembrane transporter activity; ABC-type uptake permease activity; ATP binding cassette transporter
Parent terms: is a ATPase-coupled transmembrane transporter activity
Child terms with annotated genes: ABC-type xenobiotic transporter activity (5); ABC-type oligopeptide transporter activity (3); ABC-type glutathione S-conjugate transporter activity (2); ABC-type cadmium transporter activity (2); ABC-type peptide transporter activity (1); ABC-type sterol transporter activity (1)
Aspect: molecular function
Evidence codes: IBA biological aspect of ancestor; IEA electronic annotation

Genes annotated directly: enables, IEA (17):
PXA2, MDL2, ADP1, PDR5, YOL075C, PDR11, PDR15, SNQ2, YOR1, AUS1, STE6, ATM1, PDR12, PDR18, MDL1, PXA1, PDR10

Genes annotated directly: enables, IEA; IBA (5):
VMR1, YBT1, NFT1, YCF1, BPT1
